EHLERS-DANLOS SYNDROME, SPONDYLODYSPLASTIC TYPE, 1
Homo sapiens, DisGeNET, all sources

UMLS: C4552003
Class: Disease or Syndrome

Score 0.3 or more (2):
B4GALT7, B3GALT6

Score below 0.1, mostly text-mined (7):
DCN ESM1 BGN VCAN HSPG2 PRG2 TGFB1
